Organism: Saccharomyces cerevisiae S288C
Source: Alliance of Genome Resources disease annotations
Evidence codes: IEA electronic annotation

Associated genes (1):
- PEX13 (peroxin PEX13): implicated via orthology, IEA based on PEX13 (Hsa), Pex13 (Dme)

Disease: peroxisome biogenesis disorder 11A
A Zellweger syndrome that has material basis in homozygous mutation in the PEX13 gene on chromosome 2p15.
Identifier: DOID:0080485
Synonyms: PBD11A; peroxisome biogenesis disorder 11A (Zellweger)
Parent terms: is a peroxisomal biogenesis disorder; is a Zellweger syndrome
